Structure: intercalated amygdaloid nucleus
Species: Mus musculus
Database: Alliance of Genome Resources curated wild-type expression
Identifier: EMAPA:35434
Parent terms: is a amygdaloid nucleus; part of amygdala
Aspect: anatomical structure

Genes expressed here (2):
- Ahi1 (Abelson helper integration site 1): (TS28, immunohistochemistry) PMID:18785627
- Slc6a1 (solute carrier family 6 (neurotransmitter transporter, GABA), member 1): (TS28, immunohistochemistry) PMID:21382352
